Organism: Gallus gallus
Source: miRDB v6.0
Method: targets predicted by MirTarget, scored from 50 to 100; a score above 80 is most likely real

Predicted targets, score 80 to 90 (23):
ZNF503, CA8, ADAMTS5, STAG2, TRAM1L1, CAMK2G, GTF2A1, DNAJC6, WWTR1, USP8, CCNG1, GRM8, TRAPPC2, ROBO2, ZNF703, OR52B2, EXOC5, MTPN, HNRNPU, LSM7, TBCA, NUAK1, SULF2

Predicted targets, score 90 to 100 (9):
- CCR2 (C-C motif chemokine receptor 2)
- FIBIN (fin bud initiation factor homolog (zebrafish))
- MED7 (mediator complex subunit 7)
- TMTC4 (transmembrane and tetratricopeptide repeat containing 4)
- NR4A3 (nuclear receptor subfamily 4 group A member 3)
- NBAS (neuroblastoma amplified sequence)
- ADGRL2 (adhesion G protein-coupled receptor L2)
- BNC2 (basonuclin 2)
- SAR1B (secretion associated Ras related GTPase 1B)

Transcript models since retired from RefSeq, score 80 or more (34):
XM_421376, XM_015298560, XM_015298618, XM_015298613, XM_015288310, XM_015298594, XM_015288306, XM_015288304, XM_015298528, XM_015298628, XM_015298556, XM_015292021, XM_015288323, XM_015288313, XM_425376, XM_015288309, XM_015298548, XM_015298564, XM_015278623, XM_015298609, XM_015288308, XM_015288307, XM_015298532, XM_015288316, XM_015288317,
XM_015288311, XM_004937516, XM_015298535, XM_015288305, XM_015278958, XM_015292018, XM_015298603, XM_015280203, XM_015298573

microRNA: gga-miR-1730-5p
